# necroptotic process

Organism: Canis lupus familiaris
Source: Gene Ontology annotations
Aspect: biological process
Evidence codes: IBA biological aspect of ancestor; IEA electronic annotation

A programmed necrotic cell death process which begins when a cell receives a signal (e.g. a ligand binding to a death receptor or to a Toll-like receptor), and proceeds through a series of biochemical events (signaling pathways), characterized by activation of receptor-interacting serine/threonine-protein kinase 1 and/or 3 (RIPK1/3, also called RIP1/3) and by critical dependence on mixed lineage kinase domain-like (MLKL), and which typically lead to common morphological features of necrotic cell death. The process ends when the cell has died. The process is divided into a signaling phase, and an execution phase, which is triggered by the former.

Genes annotated directly (1):
- CYLD (CYLD lysine 63 deubiquitinase): involved in, IBA

Genes annotated directly: involved in, IEA (5):
- BIRC2 (baculoviral IAP repeat containing 2)
- FASLG (Fas ligand)
- RIPK1 (receptor interacting serine/threonine kinase 1)
- RIPK3 (receptor interacting serine/threonine kinase 3)
- TRPM7 (transient receptor potential cation channel subfamily M member 7)

Further genes annotated to more specific terms (4):
FADD, TNF, TLR3, FAS

Identifier: GO:0070266
Synonyms: RIPK1-mediated regulated necrosis
Parent terms: is a programmed necrotic cell death
Child terms with annotated genes: necroptotic signaling pathway (6); ripoptosome assembly involved in necroptotic process (1)
